animal organ development
Danio rerio, ZFIN single-gene phenotypes, by affected structure or process

Development of a tissue or tissues that work together to perform a specific function or functions. Development pertains to the process whose specific outcome is the progression of a structure over time, from its formation to the mature structure. Organs are commonly observed as visibly distinct structures, but may also exist as loosely associated clusters of cells that work together to perform a specific function or functions.

Identifier: GO:0048513
Synonyms: development of an organ; organogenesis
Parent terms: is a animal gross anatomical part developmental process
Child terms with annotated genes: kidney development (83); brain development (307); sensory organ development (403); heart development (621); muscle organ development (91); gonad development (38); animal organ morphogenesis (792); pancreas development (120); animal organ regeneration (1); biomineral tissue development (38); skin development (4); hematopoietic or lymphoid organ development (13); embryonic organ development (675); gland development (165); swim bladder development (99); animal organ maturation (77); cartilage development (99); convergent extension involved in organogenesis (38); bone development (37); mesenchyme development (163); adipose tissue development (4); gallbladder development (2)
Aspect: biological process
Further genes annotated only to more specific terms: 1760

Genes whose perturbation gives this phenotype (3):
- larp7 (La ribonucleoprotein 7, transcriptional regulator): (disrupted) WT + MO1-larp7 ZDB-PUB-090511-6
- mepcea (methylphosphate capping enzyme a): (disrupted) WT + MO1-mepcea ZDB-PUB-090511-6
- gtpbp3 (GTP binding protein 3, mitochondrial): (disrupted) AB + MO2-gtpbp3 ZDB-PUB-160519-26; (disrupted) AB + MO1-gtpbp3 ZDB-PUB-160519-26
